Unedogemmula bisaya: curated Gene Ontology annotations
Source: UniProt-GOA
Evidence codes: EXP inferred from experiment

extracellular region (cellular component, GO:0005576)
- C0HKK6 (Turripeptide ubi3a): located in, EXP PMID:29090914
